# resistance to chemicals: decreased (2-methylthioethanol)

Organism: Candida albicans SC5314
Source: Candida Genome Database phenotype annotations

Genes whose perturbation gives this phenotype (1):
- IRE1 (bifunctional endoribonuclease/protein kinase): reduction of function, heterozygous diploid, classical genetics PMID:33403715

Parent terms: is a resistance to chemicals: decreased
